Set: HLA-DQB1
Species: Homo sapiens
Database: Harmonizome dataset Pathway Commons Protein-Protein Interactions
Description: major histocompatibility complex, class II, DQ beta 1. HLA-DQB1 belongs to the HLA class II beta chain paralogs. This class II molecule is a heterodimer consisting of an alpha (DQA) and a beta chain (DQB), both anchored in the membrane. It plays a central role in the immune system by presenting peptides derived from extracellular proteins. Class II molecules are expressed in antigen presenting cells (APC: B lymphocytes, dendritic cells, macrophages). The beta chain is approximately 26-28 kDa and it contains six exons. Exon 1 encodes the leader peptide, exons 2 and 3 encode the two extracellular domains, exon 4 encodes the transmembrane domain and exon 5 encodes the cytoplasmic tail. Within the DQ molecule both the alpha chain and the beta chain contain the polymorphisms specifying the peptide binding specificities, resulting in up to four different molecules. Typing for these polymorphisms is routinely done for bone marrow transplantation. Alternative splicing results in multiple transcript variants. [provided by RefSeq, Sep 2011] (NCBI Entrez Gene Database, 3119)
Link: http://www.ncbi.nlm.nih.gov/gene/3119
Set type: interacting protein
Association: protein-protein associations from low-throughput or high-throughput protein-protein interaction data
Measurement: association by data aggregation

Genes (78):
KIF18A, KIF2A, DYNLL1, KIF2C, DYNC1I2, CD274, HCRT, KIF26A, DYNC2H1, KIF22, DNM3, PTPN11, DYNC1H1, KLC1, KLC2, CTSA, CTSH, CD3E, KLC3, LAT, KIF11, PDCD1, KIF5B, ACTR1B, DYNC2LI1,
OSBPL1A, KIF3C, GRAP2, KIF4B, PTPRC, RACGAP1, SPTBN2, DYNLL2, HLA-DQA1, ACTR1A, PLCG1, LGMN, KIF20A, CD247, CTSD, CD4, LCK, INS, CTSS, KIF23, CTSC, DYNC1I1, DNM1, KIF5A, CD3D,
PDCD1LG2, CTSF, ZAP70, CTSB, KIF4A, CD74, CTSE, PAG1, PTPN6, DNM2, RILP, KIF2B, CTSK, UBC, LCP2, KLC4, DYNC1LI2, PRKCQ, KIFAP3, KIF3B, CD3G, KIF3A, RAB7A, CTSO, CSK,
CENPE, HLA-DQA2, KIF15
